Organism: Mus musculus
Source: miEAA, miRPathDB GO Biological process mature

microRNAs (12):
mmu-miR-135a-5p, mmu-miR-135b-5p, mmu-miR-23a-3p, mmu-miR-23b-3p, mmu-miR-34a-5p, mmu-miR-34c-5p, mmu-miR-449a-5p, mmu-miR-449b, mmu-miR-449c-5p, mmu-miR-511-5p, mmu-miR-532-5p, mmu-miR-582-5p

microRNA set: response to hepatocyte growth factor
